Disease: pre-eclampsia
Species: Rattus norvegicus
Database: Alliance of Genome Resources disease annotations
Description: A hypertension occurring during pregnancy characterized by large amounts of protein in the urine (proteinuria) and edema, usually by the last trimester of pregnancy.
Identifier: DOID:10591
Synonyms: edema proteinuria hypertension gestosis; EPH complex; EPH Gestosis; gestational hypertension; hypertension induced by pregnancy; PEE
Parent terms: is a Pregnancy-Induced Hypertension
Child terms with annotated genes: mild pre-eclampsia (1); severe pre-eclampsia (16); eclampsia (1)
Evidence codes: IDA direct assay; IEA electronic annotation; IEP expression pattern; IMP mutant phenotype

Associated genes (143):
- Uts2 (urotensin 2): marker via orthology, IEA based on UTS2 (Hsa)
- Atp2b3 (ATPase plasma membrane Ca2+ transporting 3): marker via orthology, IEA based on ATP2B3 (Hsa)
- Vegfa (vascular endothelial growth factor A): implicated via orthology, IEA based on VEGFA (Hsa)
- Serpinf2 (serpin family F member 2): marker via orthology, IEA based on SERPINF2 (Hsa)
- Akr1c3 (aldo-keto reductase family 1, member C3): marker, IEP PMID:25876805 | marker via orthology, IEA based on AKR1C3 (Hsa)
- Ebi3 (Epstein-Barr virus induced 3): marker, IEP PMID:31203154
- Gpx3 (glutathione peroxidase 3): marker via orthology, IEA based on GPX3 (Hsa)
- Cyp11b3 (cytochrome P450, family 11, subfamily b, polypeptide 3): implicated via orthology, IEA based on CYP11B2 (Hsa)
- Akr1c19 (aldo-keto reductase family 1, member C19): marker via orthology, IEA based on AKR1C3 (Hsa)
- Mir216a (microRNA 216a): marker, IEP PMID:31203154
- Itpr2 (inositol 1,4,5-trisphosphate receptor, type 2): marker via orthology, IEA based on ITPR2 (Hsa)
- Ryr2 (ryanodine receptor 2): marker via orthology, IEA based on RYR2 (Hsa)
- Cyp2j3 (cytochrome P450, family 2, subfamily j, polypeptide 3): marker via orthology, IEA based on CYP2J2 (Hsa)
- Ptpn2 (protein tyrosine phosphatase, non-receptor type 2): marker via orthology, IEA based on PTPN2 (Hsa)
- Esr2 (estrogen receptor 2): implicated via orthology, IEA based on ESR2 (Hsa)
- Hnf1a (HNF1 homeobox A): implicated via orthology, IEA based on HNF1A (Hsa)
- Cyp2j16 (cytochrome P450, family 2, subfamily j, polypeptide 16): marker via orthology, IEA based on CYP2J2 (Hsa)
- Proc (protein C, inactivator of coagulation factors Va and VIIIa): implicated via orthology, IEA based on PROC (Hsa)
- Kiss1 (KiSS-1 metastasis-suppressor): marker via orthology, IEA based on KISS1 (Hsa)
- Akr1c14 (aldo-keto reductase family 1, member C14): marker via orthology, IEA based on AKR1C3 (Hsa)
- Mir152 (microRNA 152): marker, IEP PMID:31114978
- Serpine1 (serpin family E member 1): marker via orthology, IEA based on SERPINE1 (Hsa)
- Hsd11b1 (hydroxysteroid 11-beta dehydrogenase 1): implicated via orthology, IEA based on HSD11B1 (Hsa)
- Robo4 (roundabout guidance receptor 4): marker via orthology, IEA based on ROBO4 (Hsa)
- RT1-B (RT1 class II, locus B): implicated via orthology, IEA based on HLA-DQB1 (Hsa)
- Cd46 (CD46 molecule): implicated via orthology, IEA based on CD46 (Hsa)
- Plaur (plasminogen activator, urokinase receptor): marker via orthology, IEA based on PLAUR (Hsa)
- Corin (corin, serine peptidase): implicated via orthology, IEA based on CORIN (Hsa)
- Hp (haptoglobin): marker via orthology, IEA based on HP (Hsa) | implicated via orthology, IEA based on HP (Hsa)
- Robo1 (roundabout guidance receptor 1): marker via orthology, IEA based on ROBO1 (Hsa)
- Tlr3 (toll-like receptor 3): marker, IEP PMID:19779466
- Akr1c13 (aldo-keto reductase family 1, member C13): marker via orthology, IEA based on AKR1C3 (Hsa)
- Atp2b2 (ATPase plasma membrane Ca2+ transporting 2): marker via orthology, IEA based on ATP2B2 (Hsa)
- Lep (leptin): marker, IEP PMID:16021089
- Mir148a (microRNA 148a): marker, IEP PMID:31203154
- Acvr2b (activin A receptor type 2B): marker via orthology, IEA based on ACVR2B (Hsa)
- Tlr4 (toll-like receptor 4): marker via orthology, IEA based on TLR4 (Hsa)
- F2r (coagulation factor II (thrombin) receptor): marker via orthology, IEA based on F2R (Hsa)
- Gstp1 (glutathione S-transferase pi 1): implicated via orthology, IEA based on GSTP1 (Hsa)
- Serpina1 (serpin family A member 1): marker via orthology, IEA based on SERPINA1 (Hsa)
- Add1 (adducin 1): marker via orthology, IEA based on ADD1 (Hsa)
- Mir423 (microRNA 423): marker via orthology, IEA based on MIR423 (Hsa)
- Pecam1 (platelet and endothelial cell adhesion molecule 1): implicated via orthology, IEA based on PECAM1 (Hsa)
- Akr1c1 (aldo-keto reductase family 1, member C1): marker via orthology, IEA based on AKR1C3 (Hsa)
- Cyp2r1 (cytochrome P450, family 2, subfamily r, polypeptide 1): marker via orthology, IEA based on CYP2R1 (Hsa)
- Apela (apelin receptor early endogenous ligand): implicated via orthology, IEA based on Apela (Mmu)
- Akr1c3l1 (aldo-keto reductase family 1 member C3-like 1): marker via orthology, IEA based on AKR1C3 (Hsa)
- Ccn3 (cellular communication network factor 3): marker via orthology, IEA based on CCN3 (Hsa)
- Cubn (cubilin): marker via orthology, IEA based on CUBN (Hsa)
- Ptgs1 (prostaglandin-endoperoxide synthase 1): implicated via orthology, IEA based on Ptgs1 (Mmu)
- Edn2 (endothelin 2): marker via orthology, IEA based on EDN2 (Hsa)
- Ace (angiotensin I converting enzyme): implicated via orthology, IEA based on ACE (Hsa)
- Itgam (integrin subunit alpha M): marker via orthology, IEA based on ITGAM (Hsa)
- Lepr (leptin receptor): marker, IEP PMID:16021089
- Ryr3 (ryanodine receptor 3): marker via orthology, IEA based on RYR3 (Hsa)
- Cyp27b1 (cytochrome P450, family 27, subfamily b, polypeptide 1): marker via orthology, IEA based on CYP27B1 (Hsa)
- Ido1 (indoleamine 2,3-dioxygenase 1): implicated via orthology, IEA based on Ido1 (Mmu)
- Fas (Fas cell surface death receptor): implicated via orthology, IEA based on FAS (Hsa)
- Lcn2 (lipocalin 2): marker via orthology, IEA based on LCN2 (Hsa)
- Pml (PML nuclear body scaffold): marker via orthology, IEA based on PML (Hsa)
- Cd40lg (CD40 ligand): implicated, IMP PMID:26310940 | marker via orthology, IEA based on CD40LG (Hsa)
- Nos3 (nitric oxide synthase 3): marker, IEP PMID:29250138
- Cd46l1 (CD46 molecule like 1): implicated via orthology, IEA based on CD46 (Hsa)
- Tnfrsf1b (TNF receptor superfamily member 1B): implicated via orthology, IEA based on TNFRSF1B (Hsa)
- Il1rn (interleukin 1 receptor antagonist): marker via orthology, IEA based on IL1RN (Hsa)
- Nr1h3 (nuclear receptor subfamily 1, group H, member 3): marker via orthology, IEA based on NR1H3 (Hsa)
- F2 (coagulation factor II, thrombin): implicated via orthology, IEA based on F2 (Hsa)
- Mir210 (microRNA 210): marker via orthology, IEA based on MIR210 (Hsa)
- Cd274 (CD274 molecule): marker, IEP PMID:27277012
- Calb1 (calbindin 1): marker via orthology, IEA based on CALB1 (Hsa)
- Pparg (peroxisome proliferator-activated receptor gamma): implicated via orthology, IEA based on PPARG (Hsa)
- Tfpi (tissue factor pathway inhibitor): marker via orthology, IEA based on TFPI (Hsa)
- Gsn (gelsolin): marker via orthology, IEA based on GSN (Hsa)
- Cyp2j4 (cytochrome P450, family 2, subfamily j, polypeptide 4): implicated, IMP PMID:23155181 | marker via orthology, IEA based on CYP2J2 (Hsa)
- Mir144 (microRNA 144): marker via orthology, IEA based on MIR144 (Hsa)
- Alb (albumin): marker via orthology, IEA based on ALB (Hsa)
- Kcnn4 (potassium calcium-activated channel subfamily N member 4): marker via orthology, IEA based on KCNN4 (Hsa)
- Faslg (Fas ligand): implicated via orthology, IEA based on FASLG (Hsa)
- Iscu (iron-sulfur cluster assembly enzyme): marker via orthology, IEA based on ISCU (Hsa)
- Mmp2 (matrix metallopeptidase 2): marker via orthology, IEA based on MMP2 (Hsa)
- H19 (H19 imprinted maternally expressed transcript): marker via orthology, IEA based on H19 (Hsa) | marker, IEP PMID:31203154
- RT1-Bb (RT1 class II, locus Bb): implicated via orthology, IEA based on HLA-DQB1 (Hsa)
- Ren (renin): marker via orthology, IEA based on REN (Hsa)
- Arid1a (AT-rich interaction domain 1A): marker via orthology, IEA based on ARID1A (Hsa)
- Timp1 (TIMP metallopeptidase inhibitor 1): marker via orthology, IEA based on TIMP1 (Hsa)
- Gpx4 (glutathione peroxidase 4): marker via orthology, IEA based on GPX4 (Hsa)
- F3 (coagulation factor III, tissue factor): marker via orthology, IEA based on F3 (Hsa)
- Comt (catechol-O-methyltransferase): implicated via orthology, IEA based on Comt (Mmu)
- Trpv6 (transient receptor potential cation channel, subfamily V, member 6): marker via orthology, IEA based on TRPV6 (Hsa)
- Itpr3 (inositol 1,4,5-trisphosphate receptor, type 3): marker via orthology, IEA based on ITPR3 (Hsa)
- Dab2ip (DAB2 interacting protein): marker via orthology, IEA based on DAB2IP (Hsa)
- Gamt (guanidinoacetate N-methyltransferase): marker via orthology, IEA based on GAMT (Hsa)
- Vdr (vitamin D receptor): marker via orthology, IEA based on VDR (Hsa)
- Stox1 (storkhead box 1): implicated via orthology, IEA based on STOX1 (Hsa)
- Entpd1 (ectonucleoside triphosphate diphosphohydrolase 1): marker via orthology, IEA based on ENTPD1 (Hsa)
- Chi3l1 (chitinase 3 like 1): marker via orthology, IEA based on CHI3L1 (Hsa)
- S100g (S100 calcium binding protein G): marker via orthology, IEA based on S100G (Hsa)
- Trpv5 (transient receptor potential cation channel, subfamily V, member 5): marker via orthology, IEA based on TRPV5 (Hsa)
- Erbb2 (erb-b2 receptor tyrosine kinase 2): marker via orthology, IEA based on ERBB2 (Hsa)
- Ephx1 (epoxide hydrolase 1): implicated via orthology, IEA based on EPHX1 (Hsa)
- C3 (complement C3): implicated, IDA PMID:23685261
- Crebbp (CREB binding lysine acetyltransferase): marker via orthology, IEA based on CREBBP (Hsa)
- Cdkn1c (cyclin-dependent kinase inhibitor 1C): implicated via orthology, IEA based on Cdkn1c (Mmu)
- Cst3 (cystatin C): marker via orthology, IEA based on CST3 (Hsa)
- Akr1c12l1 (aldo-keto reductase family 1, member C12-like 1): marker via orthology, IEA based on AKR1C3 (Hsa)
- Cd40 (CD40 molecule): marker via orthology, IEA based on CD40 (Hsa)
- Agt (angiotensinogen): implicated via orthology, IEA based on AGT (Hsa)
- Pgf (placental growth factor): marker, IEP PMID:20720407 | marker via orthology, IEA based on PGF (Hsa)
- Mmp9 (matrix metallopeptidase 9): marker via orthology, IEA based on MMP9 (Hsa)
- Rbp4 (retinol binding protein 4): marker via orthology, IEA based on RBP4 (Hsa)
- Ebag9 (estrogen receptor binding site associated antigen 9): marker via orthology, IEA based on EBAG9 (Hsa)
- Ryr1 (ryanodine receptor 1): marker via orthology, IEA based on RYR1 (Hsa)
- Peg10 (paternally expressed 10): marker via orthology, IEA based on PEG10 (Hsa)
- Ccl5 (C-C motif chemokine ligand 5): marker, IEP PMID:19617880
- Gata2 (GATA binding protein 2): marker via orthology, IEA based on GATA2 (Hsa)
- Eng (endoglin): implicated, IDA PMID:22308016 | marker, IEP PMID:22763474 | marker via orthology, IEA based on ENG (Hsa)
- Itga4 (integrin subunit alpha 4): marker, IEP PMID:10694336
- Epas1 (endothelial PAS domain protein 1): marker via orthology, IEA based on EPAS1 (Hsa)
- Pde5a (phosphodiesterase 5A): implicated, IMP PMID:18538317
- Gpx1 (glutathione peroxidase 1): marker via orthology, IEA based on GPX1 (Hsa)
- Clu (clusterin): implicated via orthology, IEA based on CLU (Hsa)
- Slc2a1 (solute carrier family 2 member 1): marker via orthology, IEA based on SLC2A1 (Hsa)
- Pdcd1 (programmed cell death 1): marker, IEP PMID:27277012 | marker via orthology, IEA based on PDCD1 (Hsa)
- Dnah8 (dynein, axonemal, heavy chain 8): marker via orthology, IEA based on DNAH8 (Hsa)
- Gc (vitamin D binding protein): marker via orthology, IEA based on GC (Hsa)
- Flt1 (Fms related receptor tyrosine kinase 1): implicated via orthology, IEA based on FLT1 (Hsa)
- Gatm (glycine amidinotransferase): marker via orthology, IEA based on GATM (Hsa)
- Ogg1 (8-oxoguanine DNA glycosylase): marker via orthology, IEA based on OGG1 (Hsa)
- Mir126a (microRNA 126a): marker via orthology, IEA based on MIR126 (Hsa)
- Itpr1 (inositol 1,4,5-trisphosphate receptor, type 1): marker via orthology, IEA based on ITPR1 (Hsa)
- Atp2b4 (ATPase plasma membrane Ca2+ transporting 4): marker via orthology, IEA based on ATP2B4 (Hsa)
- Asb4 (ankyrin repeat and SOCS box-containing 4): implicated via orthology, IEA based on Asb4 (Mmu)
- F5 (coagulation factor V): implicated via orthology, IEA based on F5 (Hsa)
- Notch2 (notch receptor 2): implicated via orthology, IEA based on Notch2 (Mmu)
- Atp2b1 (ATPase plasma membrane Ca2+ transporting 1): marker via orthology, IEA based on ATP2B1 (Hsa)
- Il6 (interleukin 6): marker, IEP PMID:31203154
- Fabp4 (fatty acid binding protein 4): marker via orthology, IEA based on FABP4 (Hsa)
- Mir155 (microRNA 155): marker via orthology, IEA based on MIR155 (Hsa)
- RT1-CE16 (RT1 class I, locus CE16): implicated via orthology, IEA based on HLA-A (Hsa)
- Icam1 (intercellular adhesion molecule 1): implicated, IMP PMID:21830843
- Cyp24a1 (cytochrome P450, family 24, subfamily a, polypeptide 1): marker via orthology, IEA based on CYP24A1 (Hsa)
- Tnf (tumor necrosis factor): marker, IEP PMID:31203154 | implicated via orthology, IEA based on TNF (Hsa)
- Hif1a (hypoxia inducible factor 1 subunit alpha): marker via orthology, IEA based on HIF1A (Hsa)

Further genes annotated to more specific terms (7):
Acvr1, Adamts13, Ahsp, Apex1, Col4a2, Erap1, Lnpep
